Gene list: Complex partial seizures
Species: Homo sapiens
Database: Enrichr library DisGeNET
Set type: genes associated with a disease
Resource: https://www.disgenet.org

Genes (115):
APEX1 SSTR2 PLPPR1 PDYN DRD1 SLC12A5 TCF4 SLC30A1 HCN1 SLC6A2 ABAT BDNF ABCB1 FOS CCK NOS2 CHRNA3 KCNA2 MTOR CHRNA7 ACAT1 GHRL ADORA2A CHRNB4 CYP11A1
SST GNB1 FGF2 IL1B MT3 IFNB1 CHRM1 ATP7A NRP2 CHAT VPS11 SCN1A OXT REST HTR1B SLC1A1 FOXG1 PTGS2 RELN APOE SYN2 POLG LGI1 NGFR PNKP
IDH2 GAL TRH PVALB SLC6A1 RBFOX1 IL6 CLN8 IMPA1 CRH DRD2 HTR1A NPY FIG4 TSC2 SIGMAR1 GAMT SOD2 CNNM2 SLC17A7 ABCC2 PNPLA8 CDKL5 ALAD GAD2
PIGM PAM SLC8A3 ADRA1B ALPL LEP OPRM1 GRIK1 GNB3 STX1B OPRK1 CLU BCHE DRD3 ERCC1 LETM1 MECP2 IFNG SLC2A1 KCNQ2 CNR1 POMC KCNJ11 ACHE FAAH
MIB1 CHRNA4 MPDZ CAT GABRA5 TSC1 CACNA1D CHRNA5 INS NGF NOS1 TRPV1 PRKCD AGT SLC8A1
